Organism: Homo sapiens
Source: DSigDB
Evidence: text mining of abstracts

Genes named with it (45):
- AATF (apoptosis antagonizing transcription factor): PMID 23681401, 21592320, 23430276, 23242358, 21970092, 24757114
- ACHE (acetylcholinesterase (Yt blood group)): PMID 20842582, 20236574, 20538500, 22189635, 23095989, 23392410
- ACP2 (acid phosphatase 2, lysosomal): PMID 24631727, 24531562, 23811784, 23811784, 23811784
- ATP8A2 (ATPase phospholipid transporting 8A2): PMID 22392058, 21240150, 23439746, 23527073, 20686905
- BDNF-AS (BDNF antisense RNA): PMID 21256922, 22832353, 21320726, 24141084, 22818272, 20623106
- BORA (BORA aurora kinase A activator): PMID 21586314, 24257809, 22832353, 24949569, 23092709, 22012474
- CD52 (CD52 molecule): PMID 21890589, 23145175, 24324783, 24429224, 21179339, 24137114
- CDT1 (chromatin licensing and DNA replication factor 1): PMID 22113252, 22525746, 22525746, 24973705, 22300294, 22300294
- CNR1 (cannabinoid receptor 1): PMID 20107430, 20107430, 23422373, 23277265, 21894153
- CSF2 (colony stimulating factor 2): PMID 19396726, 23705829, 23527073, 22870868, 22870868
- CSF3 (colony stimulating factor 3): PMID 24167701, 24167701, 21416507, 23525060, 23395419, 23395419
- CYGB (cytoglobin): PMID 21455971, 20030690, 21115002, 20233914, 22910806, 20540690
- CYP2B6 (cytochrome P450 family 2 subfamily B member 6): PMID 22113252, 20849150, 21639118, 24185126, 21918647, 21381897
- CYP2C8 (cytochrome P450 family 2 subfamily C member 8): PMID 23353740, 22258279, 23831869, 23831869, 23601795, 24366834
- CYREN (cell cycle regulator of NHEJ): PMID 21117000, 24150571, 20503163, 21547877, 23401805
- DDR2 (discoidin domain receptor tyrosine kinase 2): PMID 22992542, 21512504, 23456734, 20181299, 22561603, 20222156
- DRD3 (dopamine receptor D3): PMID 20029384, 21332319, 24893910, 24897292, 22054119
- FGA (fibrinogen alpha chain): PMID 22587453, 23157636, 20520598, 23199972, 21527125
- GCG (glucagon): PMID 24906220, 24624910, 24624910, 24667381, 24667381
- GRIN2B (glutamate ionotropic receptor NMDA type subunit 2B): PMID 22044428, 23950745, 23660601, 21332319, 19856012, 22072817
- GRM2 (glutamate metabotropic receptor 2): PMID 21956441, 21733235, 22118459, 21326193, 21057775, 21558435
- HTR2A (5-hydroxytryptamine receptor 2A): PMID 21360098, 23954911, 20521326, 22283753, 23753931, 23454675
- HTR2C (5-hydroxytryptamine receptor 2C): PMID 22283753, 19931306, 21994515, 24897292, 24563531, 21894153
- HTR4 (5-hydroxytryptamine receptor 4): PMID 23428810, 22419526, 24423786, 20158933, 22044428, 23479455
- IL6 (interleukin 6): PMID 20814329, 24968069, 23744413, 22929408, 21547877, 21627977
- INS (insulin): PMID 22913858, 21565464, 23356730, 22652493, 24906220, 24655620
- LEP (leptin): PMID 21049217, 24655620, 21514291, 22915487, 19931306, 22809901
- MAPK3 (mitogen-activated protein kinase 3): PMID 21880827, 20486560, 20181299, 23771439, 23771439, 21943960
- NNT (nicotinamide nucleotide transhydrogenase): PMID 20091661, 20238348, 21249678, 20091599, 23055416, 21069690
- NRG1 (neuregulin 1): PMID 21779725, 22822214, 19856012, 19856012, 22424243, 22424243
- NRXN1 (neurexin 1): PMID 20860064, 20860064, 21890328, 24633560, 24633560, 20945070
- OPTN (optineurin): PMID 22520160, 24742875, 21266029, 23981042, 20015293
- P2RY2 (purinergic receptor P2Y2): PMID 21254789, 22300864, 21496455, 20452607, 20516364
- PNPLA3 (patatin like domain 3, 1-acylglycerol-3-phosphate O-acyltransferase): PMID 24953421, 24249923, 21511441, 20564506, 22915487, 21840365
- PPIG (peptidylprolyl isomerase G): PMID 24846087, 22929408, 21907773, 23916688, 21075197
- PRCP (prolylcarboxypeptidase): PMID 20878519, 23092709, 22012474, 22476004, 21277907, 23954676
- PRL (prolactin): PMID 22415638, 23422395, 20664583, 20838213, 21733233, 22014454
- PTK2B (protein tyrosine kinase 2 beta): PMID 20888398, 20888398, 20511724, 20511724, 21515255
- REG3A (regenerating family member 3 alpha): PMID 21277173, 21113004, 21113004, 24076181, 24076181, 21586917
- RPS19 (ribosomal protein S19): PMID 23863771, 24703381, 21917240, 21301810, 24418217
- SLC1A1 (solute carrier family 1 member 1): PMID 22531293, 22531293, 23950745, 23660601, 22424243
- SLC6A3 (solute carrier family 6 member 3): PMID 21753741, 23240026, 23240026, 23240026, 21396352, 20884758
- TACR2 (tachykinin receptor 2): PMID 22331262, 21845558, 21143431, 22658977, 23465625, 22203087
- TNF (tumor necrosis factor): PMID 20521320, 20521320, 21547877, 21967963, 24742875, 22793375
- TNFRSF13C (TNF receptor superfamily member 13C): PMID 20851282, 21348624, 24685823, 20305604, 23499563, 22244023

Compound: clozapine
